Organism: Dictyostelium discoideum
Source: Gene Ontology annotations
Aspect: biological process
Evidence codes: IBA biological aspect of ancestor

Genes annotated directly (1):
- fntA (protein farnesyltransferase/geranylgeranyltransferase type I alpha subunit): involved in, IBA

GO term: peptide pheromone maturation
The generation of a mature, active peptide pheromone via processes unique to its processing and modification. An example of this process is found in Saccharomyces cerevisiae.
Identifier: GO:0007323
Synonyms: pheromone processing
Parent terms: is a protein maturation
